Xanthinol
Homo sapiens, Probes & Drugs

Targets (7):
- GAPDH (glyceraldehyde-3-phosphate dehydrogenase): cofactor
- IDH3A (isocitrate dehydrogenase (NAD(+)) 3 catalytic subunit alpha): cofactor
- LMNA (lamin A/C): biochemical pActivity 5.2
- MDH2 (malate dehydrogenase 2): cofactor
- NNT (nicotinamide nucleotide transhydrogenase): cofactor
- OGDH (oxoglutarate dehydrogenase): cofactor
- RPL3 (ribosomal protein L3): binding agent
